Organism: Macaca mulatta
Source: Gene Ontology annotations
Aspect: biological process
Evidence codes: IEA electronic annotation

Genes annotated directly (1):
- BCO2 (beta-carotene oxygenase 2): involved in, IEA

GO term: xanthophyll catabolic process
The chemical reactions and pathways resulting in the breakdown of xanthophylls, oxygen-containing carotenoids.
Identifier: GO:0016124
Synonyms: xanthophyll breakdown; xanthophyll catabolism; xanthophyll degradation
Parent terms: is a carotenoid catabolic process; is a xanthophyll metabolic process
